Disease: autosomal recessive intellectual developmental disorder 40
Species: Danio rerio
Database: Alliance of Genome Resources disease annotations
Description: An autosomal recessive intellectual developmental disorder that has material basis in homozygous mutation in the TAF2 gene on chromosome 8q24.
Identifier: DOID:0081205
Synonyms: Mental Retardation, Autosomal Recessive 40; MICROCEPHALY-THIN CORPUS CALLOSUM-INTELLECTUAL DISABILITY SYNDROME; MRT40; NEDFCF; neurodevelopmental disorder with feeding difficulties, thin corpus callosum, and foot deformity; TAF2-RELATED CONDITION
Parent terms: is a autosomal recessive intellectual developmental disorder
Evidence codes: IEA electronic annotation

Associated genes (1):
- taf2 (TAF2 RNA polymerase II, TATA box binding protein (TBP)-associated factor): implicated via orthology, IEA based on TAF2 (Hsa)
